# Hypopharyngeal Carcinoma

Organism: Homo sapiens
Source: Harmonizome dataset DisGeNET Gene-Disease Associations
Set type: disease
Association: gene-disease associations curated from genetic association studies
Measurement: genetic association by data aggregation from genome-wide association and other genetic association studies

Genes (91):
AKT1 NR1I3 RELA CXADR SOCS1 HOPX GJB2 GORASP1 CD44 BDNF NME1-NME2 PIK3CD TP53 TNF CTTN ING4 EGFR HAX1 HIF1A TGFB1 CDKN2A PTGS2 ALDH2 FOXM1 AKR1A1
PDCD1 SYT1 CASR EIF4E PIK3CB HMGB1 EGF PDK1 SMUG1 CALCR SPARC AGO2 PTEN NBN SLC6A8 MT-CO2 TRIM13 PIK3CG LYVE1 HPSE STIM1 TWIST1 SOCS3 CRP SIRT6
CYP1A1 ADH1B CENPH CD274 ARR3 SDC2 SQSTM1 PCDH8 GRHL2 CAV1 ACACB NLRP2 WNK1 MYC NIPBL ETS2 UBE2Q2 SLC5A5 PDPN PRKAR1A RBM17 HSPG2 S100A9 HGF VEGFC
PRB4 PIK3CA NME2 CTNNB1 GRK6 SPG7 GAPDH MTDH CALR BCL2A1 PRPF31 NSD1 CDK9 RCAN1 BCL2 NGFR

Link: https://www.disgenet.org/browser/0/1/0/C1368404
